Organism: Homo sapiens
Source: miEAA, NPInter mature

microRNAs (13):
- hsa-miR-184
- hsa-miR-640
- hsa-miR-34b-3p
- hsa-miR-892b
- hsa-miR-3119
- hsa-miR-153-3p
- hsa-miR-200b-3p
- hsa-miR-3199
- hsa-miR-335-3p
- hsa-miR-3154
- hsa-miR-875-3p
- hsa-miR-570-3p
- hsa-miR-3180-3p

microRNA set: SDCCAG3
